Disease: leukopenia
Species: Homo sapiens
Database: Alliance of Genome Resources disease annotations
Description: A leukocyte disorder that is characterized by a decrease in the number of white blood cells (leukocytes) found in the blood, which places individuals at increased risk of infection.
Identifier: DOID:615
Synonyms: leucopenia; leukocytopenia; leukocytopenias; leukopenias
Parent terms: is a leukocyte disease
Child terms with annotated genes: reticular dysgenesis (1); agranulocytosis (60); lymphopenia (17)
Evidence codes: IAGP association of genotype and phenotype; IDA direct assay; IEA electronic annotation; IEP expression pattern; IMP mutant phenotype

Associated genes (13):
- CSF3 (colony stimulating factor 3): implicated, IDA PMID:15785251; IDA PMID:8935143
- CXCR4 (C-X-C motif chemokine receptor 4): implicated, IMP PMID:21890643
- CYP2C8 (cytochrome P450 family 2 subfamily C member 8): implicated, IAGP PMID:21702053
- CYP3A5 (cytochrome P450 family 3 subfamily A member 5): implicated, IAGP PMID:21702053
- GSTM1 (glutathione S-transferase mu 1): implicated, IAGP PMID:19555437
- GSTP1 (glutathione S-transferase pi 1): implicated, IAGP PMID:17593093
- GSTT1 (glutathione S-transferase theta 1): implicated, IAGP PMID:19555437; IAGP PMID:20303013
- IL1B (interleukin 1 beta): implicated, IDA PMID:1331350
- IL1RN (interleukin 1 receptor antagonist): marker, IEP PMID:8698137
- NAT2 (N-acetyltransferase 2): implicated, IAGP PMID:10739170
- NUDT15 (nudix hydrolase 15): implicated via orthology, IEA based on Nudt15 (Mmu)
- PLAT (plasminogen activator, tissue type): marker, IEP PMID:7646991
- TPMT (thiopurine S-methyltransferase): implicated, IAGP PMID:16044099; IDA PMID:24322830; IAGP PMID:20308917

Shown not to apply (1):
- TPMT : not implicated, IAGP PMID:20308917

Further genes annotated to more specific terms (66):
- FCGR2A (Fc gamma receptor IIa)
- SRP54 (signal recognition particle 54)
- SLCO1B3 (solute carrier organic anion transporter family member 1B3)
- ACE (angiotensin I converting enzyme)
- IL1A (interleukin 1 alpha)
- SOD2 (superoxide dismutase 2)
- TP53 (tumor protein p53)
- ELANE (elastase, neutrophil expressed)
- WIPF1 (WAS/WASL interacting protein family member 1)
- ERCC6 (ERCC excision repair 6, chromatin remodeling factor)
- CLPB (ClpB family mitochondrial disaggregase)
- UGT1A1 (UDP glucuronosyltransferase family 1 member A1)
- HAX1 (HCLS1 associated protein X-1)
- MBL2 (mannose binding lectin 2)
- C5 (complement C5)
- GATA1 (GATA binding protein 1)
- DPYD (dihydropyrimidine dehydrogenase)
- C5AR1 (complement C5a receptor 1)
- FCGR3A (Fc gamma receptor IIIa)
- CCL2 (C-C motif chemokine ligand 2)
- G6PC3 (glucose-6-phosphatase catalytic subunit 3)
- NQO2 (N-ribosyldihydronicotinamide:quinone dehydrogenase 2)
- WDR1 (WD repeat domain 1)
- CSF3R (colony stimulating factor 3 receptor)
- IL2RA (interleukin 2 receptor subunit alpha)
- PTAFR (platelet activating factor receptor)
- SEC61A1 (SEC61 translocon subunit alpha 1)
- VPS45 (vacuolar protein sorting 45 homolog)
- HLA-DQB1 (major histocompatibility complex, class II, DQ beta 1)
- WAS (WASP actin nucleation promoting factor)
- HYOU1 (hypoxia up-regulated 1)
- FOXP3 (forkhead box P3)
- ABCB1 (ATP binding cassette subfamily B member 1)
- MKI67 (marker of proliferation Ki-67)
- POLD1 (DNA polymerase delta 1, catalytic subunit)
- ERCC1 (ERCC excision repair 1, endonuclease non-catalytic subunit)
- STAT3 (signal transducer and activator of transcription 3)
- CXCR2 (C-X-C motif chemokine receptor 2)
- CRP (C-reactive protein)
- WASHC4 (WASH complex subunit 4)
- TNF (tumor necrosis factor)
- MAGT1 (magnesium transporter 1)
- GFI1 (growth factor independent 1 transcriptional repressor)
- CCL28 (C-C motif chemokine ligand 28)
- JAGN1 (jagunal vesicle mediated transporter 1)
- ERCC2 (ERCC excision repair 2, TFIIH core complex helicase subunit)
- AP3B1 (adaptor related protein complex 3 subunit beta 1)
- VAV1 (vav guanine nucleotide exchange factor 1)
- THEMIS (thymocyte selection associated)
- AK2 (adenylate kinase 2)
- EDNRB (endothelin receptor type B)
- STAT2 (signal transducer and activator of transcription 2)
- MDM2 (MDM2 proto-oncogene)
- CSF1R (colony stimulating factor 1 receptor)
- ITGAM (integrin subunit alpha M)
- USB1 (U6 snRNA biogenesis phosphodiesterase 1)
- TERT (telomerase reverse transcriptase)
- DBF4 (DBF4-CDC7 kinase regulatory subunit)
- GIMAP5 (GTPase, IMAP family member 5)
- COPZ1 (coat protein complex I subunit zeta 1)
- ITPA (inosine triphosphatase)
- ABCC2 (ATP binding cassette subfamily C member 2)
- SRP68 (signal recognition particle 68)
- CD28 (CD28 molecule)
- DBF4B (DBF4B-CDC7 kinase regulatory subunit)
- CSF2 (colony stimulating factor 2)
